# determination of stomach left/right asymmetry (GO:0071909)

Organism: Homo sapiens
Source: miEAA, GO Annotations indirect mature

microRNAs (41):
hsa-miR-6878-3p hsa-miR-4757-5p hsa-miR-3124-3p hsa-miR-3927-3p hsa-miR-4701-5p hsa-miR-6831-5p hsa-miR-6724-5p hsa-miR-588 hsa-miR-3925-5p hsa-miR-192-5p hsa-miR-519e-5p hsa-miR-6508-3p hsa-miR-3117-5p hsa-miR-6848-3p hsa-miR-3121-5p hsa-miR-515-5p hsa-miR-6131 hsa-miR-3187-3p hsa-miR-514b-3p hsa-miR-6744-3p hsa-miR-548s hsa-miR-3123 hsa-miR-514a-3p hsa-miR-215-5p hsa-miR-3663-5p
hsa-miR-6773-5p hsa-miR-6843-3p hsa-miR-4435 hsa-miR-6832-5p hsa-miR-4755-3p hsa-miR-5695 hsa-miR-4451 hsa-miR-519d-5p hsa-miR-3176 hsa-miR-8073 hsa-miR-6757-3p hsa-miR-221-5p hsa-miR-4640-5p hsa-miR-3922-3p hsa-miR-4781-3p hsa-miR-4726-5p
